Organism: Danio rerio
Source: ZFIN single-gene phenotypes, by affected structure or process
Aspect: zebrafish anatomy

Genes whose perturbation gives this phenotype (19):
- abhd12 (abhydrolase domain containing 12, lysophospholipase): (axon morphology) AB/EKW + MO1-abhd12 ZDB-PUB-150811-4; (axon guidance process quality) AB/EKW + MO1-abhd12 ZDB-PUB-150811-4; (axon branchiness) AB/EKW + MO1-abhd12 ZDB-PUB-150811-4; 1 more
- atl1 (atlastin GTPase 1): (decreased thickness) WT + MO1-atl1 + MO2-atl1 + MO3-atl1 ZDB-PUB-101018-16; (decreased length) WT + MO1-atl1 + MO2-atl1 + MO3-atl1 ZDB-PUB-101018-16
- cdh2 (cadherin 2, type 1, N-cadherin (neuronal)): (quality) cdh2<p79emcf/p79emcf> ZDB-PUB-060503-2
- disp1 (dispatched RND transporter family member 1): (quality) disp1<p71cfem> ZDB-PUB-060503-2
- dnajb5 (DnaJ heat shock protein family (Hsp40) member B5): (axon shape) AB/EKW + MO1-dnajb5 ZDB-PUB-150811-4; (axon morphology) AB/EKW + MO1-dnajb5 ZDB-PUB-150811-4
- gdap1 (ganglioside induced differentiation associated protein 1): (axon morphology) AB/EKW + MO1-gdap1 ZDB-PUB-150811-4; (axon absent) AB/EKW + MO1-gdap1 ZDB-PUB-150811-4; (axon guidance process quality) AB/EKW + MO1-gdap1 ZDB-PUB-150811-4; 2 more
- hspb1 (heat shock protein family B (small) member 1): (axon guidance process quality) AB/EKW + MO1-hspb1 ZDB-PUB-150811-4; (axon branchiness) AB/EKW + MO1-hspb1 ZDB-PUB-150811-4; (axon shape) AB/EKW + MO1-hspb1 ZDB-PUB-150811-4; 2 more
- med25 (mediator complex subunit 25): (axon morphology) AB/EKW + MO2-med25 ZDB-PUB-150811-4; (axon shape) AB/EKW + MO2-med25 ZDB-PUB-150811-4; (axon guidance process quality) AB/EKW + MO2-med25 ZDB-PUB-150811-4; 1 more
- mfn2 (mitofusin 2): (axon branchiness) AB/EKW + MO1-mfn2 ZDB-PUB-150811-4; (axon guidance process quality) AB/EKW + MO1-mfn2 ZDB-PUB-150811-4; (axon shape) AB/EKW + MO1-mfn2 ZDB-PUB-150811-4; 1 more
- musk (muscle, skeletal, receptor tyrosine kinase): (quality) musk<p31cd/p31cd> ZDB-PUB-060503-2
- notch1a (notch receptor 1a): (quality) notch1a<p76emcf> ZDB-PUB-060503-2; (quality) notch1a<p48egcq> ZDB-PUB-060503-2
- pink1 (PTEN induced kinase 1): (decreased amount) AB + MO1-pink1 + MO2-pink1 ZDB-PUB-080826-16
- plxna3 (plexin A3): (quality) plxna3<p24cree> ZDB-PUB-060503-2; (quality) plxna3<p55emcf> ZDB-PUB-060503-2
- ppp1r12a (protein phosphatase 1, regulatory subunit 12A): (quality) ppp1r12a<p82emcf/p82emcf> (AB/TU) ZDB-PUB-060503-2
- tardbpb (TAR DNA binding protein b): (decreased length) WT + MO1-tardbpb ZDB-PUB-091215-41; (branchiness) WT + MO1-tardbpb ZDB-PUB-091215-41
- tp53 (tumor protein p53): (myelin sheath neoplastic) tp53<zdf1/+> ZDB-PUB-140410-16
- uba5 (ubiquitin-like modifier activating enzyme 5): (autophagy increased process quality) uba5<mnu11/mnu11> (TU) ZDB-PUB-231204-11; (mitochondrion degenerate) uba5<mnu11/mnu11> (TU) ZDB-PUB-231204-11; (mitochondrion elongated) uba5<mnu11/mnu11> (TU) ZDB-PUB-231204-11; 1 more
- unm_p32cqeg: (quality) unm_p32cqeg<p32cqeg> ZDB-PUB-060503-2
- wnk1b (WNK lysine deficient protein kinase 1b): (axon morphology) AB/EKW + MO5-wnk1b ZDB-PUB-150811-4; (axon absent) AB/EKW + MO5-wnk1b ZDB-PUB-150811-4; (axon guidance process quality) AB/EKW + MO5-wnk1b ZDB-PUB-150811-4; 2 more

Phenotype: peripheral neuron
Identifier: ZFA:0009063
Synonyms: peripheral neurons
Parent terms: is a neuron neural crest derived; is a neuron
